Organism: Homo sapiens
Source: MSigDB 2026.2.Hs, GO molecular function

Members (1264):
MAP3K9, IFNW1, RAMACL, DOCK4, CD58, ICAM4, ANGPT4, SEMA4C, DEFB103A, RALGAPA2, ARHGAP8, HTR2A, NANOS3, AZIN1, PDGFA, PDPK1, NPFF, IQGAP2, LCK, DOCK5, CIMAP3, IFNB1, DEFB104B, TBC1D3, ALKBH1,
NHERF1, ABHD5, ARHGAP39, ULBP1, SRGAP2, PSME2, PRKCE, MTCP1, AGAP3, DNAJA4, UCN2, VCAN, MMP16, FGF8, NAA25, ARHGAP15, MLN, PTK2B, ROCK2, PITRM1, IFNL1, TNFRSF14, EPHA2, FAM3C, DEFB104A,
IFNK, ARHGAP42, GPRC5B, MYC, COLEC10, IGFBP5, RACK1, TBC1D9, IGFBP7, RFC1, MAP2K1, HAMP, SEMA4A, NOXO1, MOB3A, LAMA5, CR2, DNMT3L, RIC8A, PAK2, WNT5A, DOCK2, NPPB, PNOC, TIMP1,
THPO, GALP, CLPX, STXBP5, TBC1D13, TRMT112, SHH, WDR48, SIRT1, NKRF, HSPA8, MYBPC3, ST20, IL17D, FXN, RABGAP1, GHRH, GIT2, ARHGAP40, OSGIN2, CGA, PENK, MARK2, NF1, NEK9,
STK39, ADRM1, COQ9, GPR15LG, CD40LG, JAG2, IL19, CCL24, ACE2, GDF2, EMILIN1, QRFP, PRKCD, COQ8A, ABR, FLRT3, STARD13, NCS1, IHH, ADM, STK11, LRCOL1, BICRA, JMJD6, WNT7B,
DNAJC1, RANBP2, CDK5R2, TBC1D12, CSHL1, CTSA, TBC1D22B, MAPK8IP2, PPP4R3B, FBN3, ARHGAP30, PLCB1, CDKN1B, LEFTY1, USP6NL, PIK3R1, SEMA3C, STK4, CCL11, CXCL2, INHA, CARTPT, ACVR2B, DEFB110, BTC,
ARL1, THRSP, CER1, WNT16, NCKAP1L, NCSTN, MAPK12, C1QC, SRGAP2B, AGAP9, PINK1, BMP2, RAMAC, HGF, STK3, IL37, ERCC5, AMH, SEMA6D, CAB39, ETAA1, OPHN1, SRGAP1, NDUFA13, ARHGAP29,
TAFA5, NECTIN2, RGS6, CXCL12, NTS, GAL, BMP8B, EPGN, ODC1, CCL17, DPP4, PRLH, CXCL10, GAST, FAM13A, ALKAL1, CDK5, WNT10B, ANGPTL8, TBC1D10B, DNAJB2, WNK3, CCL14, XRCC4, CCL16,
PRSS22, NLRP3, NTF4, CSH2, ELMOD2, PPY, GNGT1, PPP2R5B, GH1, ARHGAP21, MICOS10-NBL1, ARHGAP17, DOCK3, TOR1AIP1, PPP1R15A, CSPG5, TBC1D3L, MEN1, FGF23, UCN3, GDF11, GDF1, CCNT2, MNAT1, PSENEN,
GNRH1, PPP2R5C, TBC1D1, LGMN, PGLYRP1, CGB3, GAS6, DPM3, RGS5, CCNT1, ARHGEF12, AGAP4, CD80, SRC, TANK, FZR1, GDF15, NENF, CGB1, NPS, PIN1, SFRP2, ANG, RASAL3, SKP1,
FRS2, CAB39L, DGKQ, PTPA, IFNA21, DKK1, PRKACA, VEGFC, GRM5, IL36RN, TAC1, CCL13, DBF4B, GCG, ENG, TBC1D2, ELK1, GPHB5, APOC1, SEC23A, IL1A, EED, PYY, NANOS2, AGAP11,
DNAJB1, PARK7, SLIT2, FGF7, PCSK1N, ATP4B, RAPGEF2, FNTB, ANK2, SEMA4F, MANF, VIP, IFNE, WNT10A, ARF4, CXCL14, INS, MYO9B, CCN3, DCP1A, MLH1, UBE2L3, AVP, APP, WNT8B,
TP53, CTF1, PLAU, NKX3-1, PSME3, CHN1, CSF1, ULBP2, NLRP12, CD86, ARHGAP23, ACAP3, GUCA2A, TBC1D20, PRL, ARFGAP1, LIFR, DBNL, RABGAP1L, BNIP2, FGF16, ADGRB3, BMP7, TBC1D3G, RASAL1,
CLU, PDCD5, TBC1D3K, RGS1, CCL25, PVR, TGM2, MTSS2, PREX1, CCND2, CCL3, CDC20B, DNAJB4, CCNYL1, GNB5, STC1, PDGFRA, UTS2, SGSM1, LTB, BMP8A, TOR1AIP2, FAM3B, CCL15, ARHGAP44,
REG3A, CALM1, RAD51AP1, INHBE, ARHGAP20, TNFSF12, PECAM1, VEGFD, APH1A, CCNY, SYDE1, ERBB3, TBC1D8B, FGF1, TBCC, ALKAL2, SAV1, MYO9A, ARHGEF10L, PARP16, MLST8, RGS17, BMP3, ARHGAP36, AHSA2P,
NUPR1, PTK2, ACTN2, NOXA1, NGF, CCL22, DLC1, FURIN, CX3CL1, ATP2A3, CXCL13, DELE1, POR, IL6ST, FGF3, PPP1R12B, RGS7, CNOT12, RPLP1, FGF11, FAM3D, PLEKHG6, TAFA2, BDNF, AGFG2,
SEMA6C, RGS3, GPIHBP1, TBC1D3F, SMDT1, NRDC, HTRA1, CCNB1, DNAJC2, STARD8, CACHD1, GRN, MDK, GM2A, TBC1D9B, IL4, RAET1G, EPO, TGFA, RING1, MAPRE3, IZUMO1, GUCA1A, AGT, FGF13,
SH3BP1, IL36A, SEMA5B, CCL28, TCL1B, MICA, SEMA6A, MTMR9, TRIB3, CWF19L1, ARHGAP6, FLT3LG, FN1, WDR20, IL16, CHGB, FBXW7, PPP2R5A, FGF6, CAV1, TBC1D26, MSTN, DAD1, AREG, JUN,
CCNK, F2, ARHGAP19, GTF2F1, PMCH, RANGRF, PCOLCE, WNT6, RASA3, DHH, CXCL11, MSH2, TBC1D4, RASGRP3, ARAP1, SYDE2, CASP8, LGALS9, MMP17, CCL1, RETNLB, HCRT, SCGB3A1, AHSA1, CTSC,
BMP10, INCENP, IL10, PF4, APOH, BMP15, NLRP1, GNAS, RAD50, TGFB1, CGB7, CCL21, TBC1D30, ARHGAP11A, F2RL2, IFNA5, WNT1, POLD2, MAP3K20, FGF19, LLGL1, IL2, PDCD1LG2, WNT9B, SH3PXD2A,
EBAG9, S100A4, GREM2, WDR1, DAZAP2, SNCA, THY1, SUZ12, CCL4, ASIP, GIT1, RACGAP1, PSAP, ATP6V0D1, RAP1GAP, FNIP1, NLRC4, PARP1, DAXX, NCF1, CLPSL2, WDR41, TAB1, RELN, HLA-C,
EDN1, MOB1A, ICAM1, STRADB, FAM47E, STRADA, APOC2, ENHO, CCL4L2, SEMA7A, PDYN, FNTA, KISS1, MMP24, TAC3, SPDYA, INSR, BAG6, ARHGAP18, GUCA2B, IFNA16, MIA2, SAE1, GNA12, PEX12,
DCP1B, CD274, HIF1A, GDNF, IFNL4, BTK, OSTN, RAF1, GDF9, NAMPT, RGS4, ARTN, IQGAP3, PPP2R5E, COX17, CALM3, IL6, GPRC5A, GREM1, SYNGAP1, NCF4, IAPP, INSL6, PDE8A, ICAM2,
IFNA17, ATP6V0C, VGF, WNT11, ASAP1, ATP1B1, SAMD15, CARD8, BMP4, IL13, PLCB3, METRN, KNG1, ATP6V1A, PSME4, RASA4B, PYCARD, NPPC, FGF4, RANGAP1, GPRC5D, RASA1, RABEP2, SCT, RICTOR,
IFNA1, INHBA, TBC1D7, ZP3, EXPH5, IFNA14, CLPSL1, FLRT2, CDK5R1, MDM4, KAZALD1, CXCL3, C1QTNF9, ALS2, CCL7, NECTIN4, BCAS3, EVI5, TBC1D10A, FGF14, GH2, DMWD, DNAJC24, RETN, CORT,
C1QTNF7, AGFG1, LGALS1, CHLSN, DLL1, IL36G, CCL20, IGF1, RGS21, CD24, IGFBP3, ARHGAP22, AMELX, C3, TRIM23, PREX2, TNFSF13B, RGS8, WNK1, IL17C, CXCL5, SIPA1L2, PTN, TBC1D3H, HMGB1,
GNRH2, DBF4, PTH, FGL1, ASAP3, MT3, C1QB, GUCA1ANB-GUCA1A, DNAJA1, PMCHL2, ELMO1, C9orf72, RHEBL1, SLX4, HLA-E, MIF, LHB, UBE2N, CSF2, CALCA, EFNB2, HSPA1A, IL11, BMI1, FYN,
WNT2B, TIAM2, CKS2, IL1RN, DPM2, RALGAPA1, PRNP, APOE, ADA2, IFNL2, CAPRIN1, C1QA, EREG, BTRC, EDN3, MAL, PTHLH, SLURP1, STX4, HMGB2, EPHA7, ECT2, BCL10, PCNA, APOA5,
TOPBP1, VEGFA, CCND3, ATP1B2, EFNA5, ARHGAP9, SEMA4G, ICOSLG, CCNYL2, BEX3, IL17F, AKAP9, IL36B, CLPS, RGS2, PPBP, ATP1B3, DEFB133, PDGFB, TBC1D10C, PTTG1, SEMA4D, MMP15, ITGB6, SVBP,
MAP3K12, FBN1, TBC1D16, TBC1D3E, PARP6, LTF, TBC1D8, FHL1, DAND5, EGF, GDF10, KAT2B, ATG13, DEFB103B, ABI1, MBTPS2, PIM1, IFNA7, CALCB, LRRK2, NBN, TSC2, C1QTNF12, HBEGF, GCN1,
DEFB4A, IL33, XCL1, SPX, ITGA1, INSL3, EDN2, MET, BCL2L13, TREM2, INHBB, APOB, TCL1A, CBX8, LARS1, IL5, CASP3, TSLP, PRKAG2, SLC27A1, FBN2, DNAJC7, FAM13B, WRNIP1, PSMC3IP,
NMU, TGFB2, RHEB, ULBP3, FGF12, IL17A, GDF5, CSH1, AKT2, LAMA1, FGF10, FSHB, GNB1, TMEM237, NODAL, SIPA1L3, IFNA2, IFNG, AFAP1L2, FGF9, IL38, PPP4R3C, B3GAT3, IGF2, CGB2,
ARHGAP26, CKLF, NBL1, CXCL8, DNM1L, IL7, FABP4, ATP6V1E1, IL3, CLEC2D, C1QTNF8, ARHGAP28, ABCC9, ATP6AP1, PLAUR, WNT8A, GPR158, CD48, PPP2R5D, CD33, AZIN2, SSBP1, AGAP7P, CXCL6, CCND1,
AMBN, CXCL17, LAMB1, REG3G, ADCYAP1, C1QTNF5, WNT5B, UTP14C, OXT, MAP3K13, NXNL1, FAM20A, CTSH, MOB1B, SELPLG, CNTF, SPRY2, ASAP2, CCL3L3, HMGA1, WNT7A, CNTFR, IFNA10, SCG2, CRIPTO,
BMP5, NAA15, INSL5, FGF17, CLEC11A, LGALS3, DNAJC15, MMRN1, RALGAPB, CCL26, FGF20, STXBP5L, PTEN, SEC23B, LEFTY2, APH1B, TBCK, ARHGAP31, CRH, AGRP, GRP, TBC1D3D, ERFE, ICAM3, ALDH1A1,
PSMD14, RGCC, EGFR, TIMELESS, CASP9, CCL8, PIK3CA, AGAP5, TIPRL, TAC4, RGS12, GHR, TAFA3, OSGIN1, INS-IGF2, SEMA5A, NOTCH1, NPPA, TBCD, AIM2, CXCL1, ARHGAP35, NRG4, DEPTOR, FAM3A,
PLEK, CCL27, ARHGEF1, JAG1, TGFBR2, NRG1, LEP, CLCF1, ARRB1, IL23A, IL12B, ANK3, DDIT3, ERRFI1, RLN2, PLXNB1, IL20, ICAM5, IFNL3, CD72, AMBRA1, IL25, C5, PRKRA, CDC42EP2,
RALBP1, NCR3LG1, AJUBA, FASLG, IFNA8, NPY, SERINC2, SDHAF4, BCR, CLTRN, NOD1, GMIP, ECRG4, GHRL, SEMA6B, LIF, CRIPTO3, CCL18, NRP1, XCL2, TBC1D3I, DAB2IP, TOR2A, UCN, CCDC88A,
RCVRN, CDNF, TBC1D5, ANGPTL3, DDX3X, VEGFB, PDGFD, TAFA1, SERINC1, DEFB114, LAMC1, MOB3B, CFLAR, INSL4, RGS14, GDF7, ARHGAP5, MTMR12, OCRL, VRK3, FBLN1, DNAJB6, RGS20, LLGL2, RGS18,
RLN3, APELA, FGF18, IL31, PCOLCE2, WNT4, STC2, SEMA3G, HSPB2, POLG2, CMTM1, RP2, CASP1, NSMAF, MGST2, IFNA6, TAOK2, CCK, TBC1D2B, PDGFC, TGFB3, LRRC52, C1QTNF9B, CDC20, LRRC38,
TPX2, GMFB, RAB3GAP2, SOS1, SEMA3E, RGS10, DNAJC10, NMB, ALK, HSP90AB1, IL22, CXCL9, GUCA1C, DDOST, FLCN, AIMP1, TAFA4, LTA, IL26, DOCK7, AKT1, GTF2H4, GRTP1, CASP8AP2, WNT2,
AXIN1, ACAP1, ARHGAP33, EFNA1, AGAP2, SGSM3, SIPA1L1, ENDOU, CD70, ARHGAP24, STRIT1, TBC1D17, GIP, SRGAP3, SRGAP2C, ALOX5AP, DUSP19, NCOR2, APOA1, GDI2, WNT3A, STAP1, DEFB130B, CHN2, CACNA1S,
IGFBPL1, RAET1L, APLN, CLEC2A, PLAA, IL18, TNFSF11, PYY3, LRRC26, LACRT, LRPAP1, NPVF, GARNL3, IL1B, DEPDC5, APOA4, ARHGEF6, PPP4R3A, GUCA1B, SECTM1, EEF1A1, HRAS, POMC, ADIPOQ, NANOS1,
LYN, IL12A, FGF22, ARHGAP12, MAP2K2, LGI1, TNFSF4, TNF, ACAP2, IL9, CRLF1, TAOK1, PARP8, FGF5, ARFGAP3, REG1B, KRTCAP2, WNT3, FERMT2, RGS19, RGS16, FXYD2, HSPD1, IL17B, NCF2,
FGF2, DEFB130A, IFNA4, LTC4S, CCL19, TRH, ARHGAP45, NCF1C, NRG3, NSD3, PSME1, ARHGAP25, EVI5L, HACD3, MADD, INHBC, CCNYL1B, CCL23, GNAQ, BAD, BMP6, TNFRSF11B, IL15, RLN1, GPRC5C,
PGF, ARFGAP2, TOM1L1, ANGPT1, WDR4, SMCR8, CDKN1A, KITLG, NAA16, FGF21, TSHB, ABL1, AGAP1, ATP6V1D, PHACTR4, OSM, GPNMB, ERCC6, ARHGAP4, EDA, TNFSF14, MOB2, SEMA3B, ABL2, BGLAP,
RASAL2, IL24, TIMM50, CCL2, ARHGAP10, AGRN, MID1IP1, UTP14A, ACBD6, DNAJA2, GMFG, PDZK1, ADAP2, NEK7, IRGM, NRTN, ELMOD1, LTK, SEMA4B, LAMTOR3, SEMA3F, ARHGEF16, TBC1D21, ITSN1, LRRC55,
PSPN, CSF3, APAF1, GKN1, MOB3C, RAB3GAP1, TNFSF13, ADM2, BRPF1, TNFSF15, GNG2, ADAP1, TIFAB, HSCB, JAK2, ARHGAP27, NTF3, CA9, PF4V1, ITPRIPL1, TAGAP, ADM5, SMAP1, RPTOR, MALT1,
GPHA2, NDP, HFE, TBC1D3B, DEFB109B, ARHGAP32, APOA2, ARHGAP11B, ANGPT2, CCL5, VCP, SEMA3D, GDF6, PDGFRB, SST, AURKA, RABEP1, XRCC5, HTR2B, SLC39A10, ARHGAP1, NPRL2, CXCL16, CLEC2B, MMRN2,
ENTREP1, ARAP2, TBC1D25, VAV3, TBC1D15, RASA2, CKS1B, RAET1E, NCF1B, RAB29, AGAP6, SH3PXD2B, RAP1GAP2, REG1A, METRNL, TBC1D3C, C1QTNF2, TBC1D14, SIPA1, RGS11, GDF3, ZNF143, SEMA3A, IQGAP1, DNAJC19,
SGSM2, TBC1D22A, SMAP2, RBCK1, SUMO1, CTSG, RGS9, TNFSF10, RGS13, RASA4, VSIR, CALM2, DLL4, WNT9A

Gene list: GOMF_MOLECULAR_FUNCTION_ACTIVATOR_ACTIVITY
molecular function activator activity
Exact source: GO:0140677
